Organism: Danio rerio
Source: Alliance of Genome Resources disease annotations
Evidence codes: IEA electronic annotation

Associated genes (1):
- edar (ectodysplasin A receptor): implicated via orthology, IEA based on EDAR (Hsa)

Disease: ectodermal dysplasia 10B
A hypohidrotic ectodermal dysplasia that has material basis in homozygous or compound heterozygous mutation in the EDAR gene on chromosome 2q13.
Identifier: DOID:0111665
Synonyms: AUTOSOMAL RECESSIVE HYPOHIDROTIC ECTODERMAL DYSPLASIA SYNDROME; ECTD10B; ectodermal dysplasia 10B, hypohidrotic/hair/nail type, autosomal recessive; ECTODERMAL DYSPLASIA 10B, HYPOHIDROTIC/HAIR/TOOTH TYPE, AUTOSOMAL RECESSIVE; EDA
Parent terms: is a autosomal recessive disease; is a hypohidrotic ectodermal dysplasia
